# artery smooth muscle contraction

Organism: Sus scrofa
Source: Gene Ontology annotations
Aspect: biological process
Evidence codes: IEA electronic annotation

A process in which force is generated within smooth muscle tissue, resulting in a change in muscle geometry. This process occurs in the artery. Force generation involves a chemo-mechanical energy conversion step that is carried out by the actin/myosin complex activity, which generates force through ATP hydrolysis. The artery is a vessel carrying blood away from the heart.

Genes annotated directly (3):
- EDN2 (endothelin 2): involved in, IEA
- EDNRA (endothelin receptor type A): involved in, IEA
- EDN1 (endothelin 1): involved in, IEA

Identifier: GO:0014824
Parent terms: is a tonic smooth muscle contraction; is a vascular associated smooth muscle contraction
